# KLF13 (KLF transcription factor 13)

Organism: Homo sapiens
Source: ChEA3, ARCHS4 co-expression library
Content: the 300 genes whose expression follows the factor's most closely across public RNA-seq samples

Co-expressed genes (300):
GRK2, SUN2, AKNA, ARHGEF1, FMNL1, ARHGAP30, EHBP1L1, PPP1R9B, STAT6, ARHGAP45, PTK2B, MLLT6, CSK, ARAP1, RAPGEF1, NBEAL2, CYTH1, MCL1, CCDC88B, STK10, FAM53B, ADCY7, ETS1, ZBTB7B, DOCK2,
FAM78A, CORO1A, SH3BP1, MYO9B, GMIP, ARHGAP4, WIPF1, LENG8, TYK2, PIK3CD, ELF4, PPP6R1, ATXN7L3, GRK6, IKZF1, PLCB2, JADE2, WAS, MKNK2, GNAI2, RASGRP2, TLN1, WDTC1, FBRS, SMCR8,
TMC8, ARRB2, ARHGEF2, EFHD2, PBX2, MYO1G, PSD4, ITGB2, HLA-A, KCNAB2, ABCA7, TLE5, KDM2A, PPP1R18, MEF2D, LCP1, TMC6, ISY1-RAB43, ABHD17A, CSNK1G2, IQSEC1, KHNYN, TXNIP, PTPN6, ARHGEF18,
MPEG1, ADGRE5, SMAP2, CARMIL2, SBNO2, STAT5B, MSN, XPO6, FGR, DENND4B, HLA-B, CIC, WDR81, SIPA1, ITGAL, MAP3K3, RASAL3, DNM2, NADK, CTSS, MOB3A, KLF2, DOCK8, HCLS1, PARVG,
RIN3, RASSF2, MYO1F, SF1, RAB43, TAP2, NOP53, GPSM3, SBF1, VASP, EML3, TRANK1, MINK1, WDR82, ARHGAP27, LSP1, PPP1R16B, PACS1, TNFRSF14, SEPTIN9, SP1, RPS6KA1, LAPTM5, RXRA, PITPNM1,
TCIRG1, RBM38, CCDC88C, CARD11, ZDHHC18, TGFB1, LRCH4, NCF2, ATP2A3, PNPLA6, PREX1, ADAM8, PBXIP1, CDKN1B, DGKZ, RAB35, CYTH4, LIMD2, TMEM259, UPF1, RASA3, FGD3, SH3BP5L, LFNG, TNFRSF1B,
IL4R, HCK, RNF44, TRIM25, IL17RA, ATG16L2, MAN2B1, IL6R, SPI1, OGFR, MARK2, ABTB1, TLR8, CBX7, SEMA4D, FCN1, GIMAP8, CFP, CTDSP1, CCDC69, LRP10, ANAPC2, NFAM1, PPP1R12C, CD37,
TTC7A, UBTF, SRRM2, MAPKAPK2, NUP210, ICAM3, SASH3, TBC1D2B, EVI2B, LILRB2, LYN, ANXA6, BTN3A1, SSH2, RASSF5, ZNF865, DENND3, NLRC5, RGS14, ALOX5, ZAP70, PARP10, TCF7, KMT2D, RARA,
TEPSIN, IGF2R, TATDN2, PRKCD, PLEKHO2, LGALS9, DOK3, RAC2, SNRNP70, NOP9, UBALD2, TFEB, REXO1, SPOCK2, DCAF15, ADD1, ENGASE, ZMIZ2, PPTC7, IL10RA, RASSF3, NLRP1, CHD3, PKN1, NCKAP1L,
SIRPA, CYBB, SH3BP2, EVL, MBD2, TMEM63A, NRROS, FRAT1, THEMIS2, PTPRJ, USP19, CTDSP2, TBC1D10C, AP5B1, MYH9, PLEKHM2, ACTR2, FNBP1, KMT2B, ATP11B, TPT1, LDB1, FURIN, DEF6, MYO15B,
MAPK8IP3, INPP5D, GAK, RNF166, LCP2, LILRB3, DENND1C, INPP4A, ADAR, HLA-E, PTPRC, TNK2, SLC6A6, ERAP1, R3HDM4, FOSL2, HK3, GIMAP1-GIMAP5, HDAC7, ANXA11, CRTC2, RIPOR2, MARF1, STK11, TNIP1,
TAP1, PICALM, GLT1D1, FGL2, CD7, TRAPPC10, LRRC25, SKI, SPN, UNC13D, LILRA1, S1PR4, MNDA, NCF1C, PPP3R1, SLC12A6, CMTR1, DDX17, SLC12A9, IL16, ZNF710, CLASRP, DGKD, MICAL1, DNAJC5
